# increased blastoma incidence

Organism: Mus musculus
Source: Mouse Genome Informatics, Mammalian Phenotype annotations of single-gene genotypes

higher than normal incidence of a fast growing and invasive tumor composed chiefly or entirely of immature undifferentiated cells that have embryonic characteristics resembling the primordium of the organ in which the tumor arose

Genes whose perturbation gives this phenotype (1):
- Smarcb1 (SWI/SNF related BAF chromatin remodeling complex subunit B1): Smarcb1<tm1Gvk>/Smarcb1<+> PMID:16099835

Further genes annotated to more specific terms (7):
- Cxcr6 (C-X-C motif chemokine receptor 6)
- Htatip2 (HIV-1 Tat interactive protein 2)
- Lig4 (ligase IV, DNA, ATP-dependent)
- Ptch1 (patched 1)
- Rad50 (RAD50 double strand break repair protein)
- Trim37 (tripartite motif-containing 37)
- Trp53 (transformation related protein 53)

Identifier: MP:0008021
Parent terms: is a increased malignant tumor incidence
Child terms with annotated genes: increased neuroblastoma incidence (1); increased medulloblastoma incidence (5); increased hepatoblastoma incidence (1)
